# RNA decapping

Organism: Pseudomonas aeruginosa PAO1
Source: Gene Ontology annotations
Aspect: biological process
Evidence codes: IBA biological aspect of ancestor

Cleavage of the 5'-cap of an RNA.

Genes annotated directly (1):
- apaH (bis(5'-nucleosyl)-tetraphosphatase): involved in, IBA

Further genes annotated to more specific terms (1):
rppH

Identifier: GO:0110154
Parent terms: is a RNA metabolic process
Child terms with annotated genes: mRNA methylguanosine-cap decapping (1)
